Papiine alphaherpesvirus 2 large tegument protein (gene: UL36)
Homo sapiens, Enrichr library Virus-Host PPI P-HIPSTer 2020

Set type: human proteins that interact, or are predicted to interact, with a virus or viral protein
Resource: http://phipster.org/

Genes (119):
ACTN1 ANKUB1 AP2A1 APLP1 APP ARHGEF4 ATM B2M BAG1 BAG3 BAG6 BAIAP2L2 BRCA1 CDC16 CDK2 CSNK2A1 CSNK2A2 CTNNB1 CUL3 DDI1 DUSP23 DYNC1H1 ELAVL1 EP300 ERVK-8
ESR1 EZR FAF1 FN1 GRB2 GSK3B HERPUD2 HGS HSP90AA1 HSPA4 IQUB ISG15 ITGA4 KALRN KIAA1217 MDM2 MSN NBR1 NEDD8 NUB1 OR51G1 PACSIN1 PACSIN2 PDPK2P PFAS
PLEC PPFIA4 PSMD1 RAD23A RAD23B RBCK1 RCOR1 RNF19B RPS27A SDE2 SDHB SF3A1 SFN SNX32 SPTAN1 SQSTM1 SRC SRD5A2 STAT1 STAT3 STUB1 SUMO1 SUMO2 SUMO3 SUMO4
TCERG1 TECRL TERF1 TERF2 TMUB2 TOMM20 TOMM20L TP53 TPM1 TPM3 TRAF6 TRIB3 TSG101 TTC24 TUBA1A TUBA1B TUBG1 UBB UBC UBD UBL4A UBL4B UBL5 UBL7 UBQLN1
UBQLN2 UBQLN3 UBQLN4 UBQLNL UBTD1 UBTD2 UBXN2B UHRF1 UHRF2 VARS1 VCAM1 XPO1 YWHAB YWHAE YWHAG YWHAH YWHAQ YWHAZ ZFAND4
